Organism: Homo sapiens
Source: Enrichr library Virus-Host PPI P-HIPSTer 2020
Set type: human proteins that interact, or are predicted to interact, with a virus or viral protein
Resource: http://phipster.org/

Genes (42):
- RAD23B (RAD23 nucleotide excision repair protein B)
- UBC (ubiquitin C)
- TRIP13 (thyroid hormone receptor interactor 13)
- NVL (nuclear VCP like)
- KATNAL2 (katanin catalytic subunit A1 like 2)
- STAT3 (signal transducer and activator of transcription 3)
- STAT1 (signal transducer and activator of transcription 1)
- BRCA1 (BRCA1 DNA repair associated)
- PSMC4 (proteasome 26S subunit, ATPase 4)
- FIGNL2 (fidgetin like 2)
- SPG7 (SPG7 matrix AAA peptidase subunit, paraplegin)
- PSMC5 (proteasome 26S subunit, ATPase 5)
- KATNA1 (katanin catalytic subunit A1)
- PSMC1 (proteasome 26S subunit, ATPase 1)
- UBD (ubiquitin like modifier D)
- YWHAG (tyrosine 3-monooxygenase/tryptophan 5-monooxygenase activation protein gamma)
- VCP (valosin containing protein)
- YWHAH (tyrosine 3-monooxygenase/tryptophan 5-monooxygenase activation protein eta)
- GRB2 (growth factor receptor bound protein 2)
- YWHAZ (tyrosine 3-monooxygenase/tryptophan 5-monooxygenase activation protein zeta)
- PSMD4 (proteasome 26S subunit ubiquitin receptor, non-ATPase 4)
- YWHAE (tyrosine 3-monooxygenase/tryptophan 5-monooxygenase activation protein epsilon)
- FN1 (fibronectin 1)
- SFN (stratifin)
- PEX1 (peroxisomal biogenesis factor 1)
- YWHAB (tyrosine 3-monooxygenase/tryptophan 5-monooxygenase activation protein beta)
- ATAD3C (ATPase family AAA domain containing 3C)
- RUVBL2 (RuvB like AAA ATPase 2)
- SRC (SRC proto-oncogene, non-receptor tyrosine kinase)
- RUVBL1 (RuvB like AAA ATPase 1)
- PSMC2 (proteasome 26S subunit, ATPase 2)
- TK1 (thymidine kinase 1)
- NSF (N-ethylmaleimide sensitive factor, vesicle fusing ATPase)
- TAP2 (transporter 2, ATP binding cassette subfamily B member)
- YME1L1 (YME1 like 1 ATPase)
- PSMC6 (proteasome 26S subunit, ATPase 6)
- ATAD3A (ATPase family AAA domain containing 3A)
- ATM (ATM serine/threonine kinase)
- SQSTM1 (sequestosome 1)
- FIGNL1 (fidgetin like 1)
- YWHAQ (tyrosine 3-monooxygenase/tryptophan 5-monooxygenase activation protein theta)
- BCS1L (BCS1 ubiquinol-cytochrome c reductase complex chaperone)

Gene set: Vaccinia virus putative ATPase (gene: A32L)
